# high-density lipoprotein particle receptor binding

Organism: Canis lupus familiaris
Source: Gene Ontology annotations
Aspect: molecular function
Evidence codes: IBA biological aspect of ancestor; IEA electronic annotation

Binding to a high-density lipoprotein receptor.

Genes annotated directly (3):
- APOA1 (apolipoprotein A1): enables, IEA
- APOA2 (apolipoprotein A2): enables, IEA
- APOC3 (apolipoprotein C3): enables, IEA; IBA

Identifier: GO:0070653
Synonyms: HDL receptor binding; high-density lipoprotein receptor binding
Parent terms: is a lipoprotein particle receptor binding
